Organism: Homo sapiens
Source: Harmonizome dataset CCLE Cell Line Gene Expression Profiles
Set type: cell line
Association: gene-cell line associations by differential expression of gene across cell lines
Measurement: gene expression by microarray

High expression (158):
CHMP2B, CLDN9, TRAPPC9, TGFB2, VGLL3, MAP6D1, MCUR1, PDGFB, TTTY15, ADAMTS12, ADAMTSL4, TMEM40, HSD3B1, HERPUD2, ADAM10, PCDHB11, TMOD3, ANKLE2, CST6, TSPAN2, NUAK2, ARIH1, ZNF609, GSPT1, TRIO,
SKP2, C1QTNF6, FAM66C, LIPA, ZNF701, C6orf62, PROSER2, OXCT1, TAPBP, GSK3B, WRNIP1, DAP, SLC7A1, EIF2AK1, RYK, C3orf38, ILRUN, EIF4G1, MBTPS1, PTPN9, HDGF, PRKAA1, GFOD2, TRIP13, AP4E1,
TMEM14B, ARPP19, FLII, DYSF, PPIA, CXCL16, CD274, PDCD7, TAP2, RAB11A, GOLPH3, SPIC, SLC35B2, NSUN2, GJA5, B3GLCT, TBC1D22B, MAP2K1, EXOC3, TMED4, ZBTB9, SUCO, MAGT1, CHRNB1, NOCT,
WIPI2, RIMOC1, KISS1, TENT4A, CDS2, KRTAP4-12, SORT1, C5orf22, ACTA1, UNG, C6orf132, GLO1, ZNF853, ATF6B, KLC2, DHCR7, RALGAPB, LCOR, KIF23, TARS1, KLHDC3, ZDHHC13, ISG20L2, MINDY2, TNFSF18,
MACC1, DBNL, BAG6, MAOA, PRDX6, MARK2, ADTRP, REEP3, MIEF2, ARHGAP28, ZBTB22, ATP6V1B1, SPG21, NUDCD3, TMSB4Y, FZD2, ZFY-AS1, GANAB, RASAL2, RASGRF1, ODAPH, TPM1, CCDC127, TMEM170A, KLK5,
CALHM4, PCDHB7, INTS14, TEAD3, PCDHB13, GRAMD2A, KCNE5, PXN, TOR1AIP2, BEST4, HGSNAT, WDR70, DIAPH3, C6orf15, MICB, CDH1, CDKN2B, SDR42E1, RAC1, BZW2, INHBA, PSMB2, ARPC4, RNF10, RDX,
PTPN11, IQGAP3, HCG11, RNF111, ANKRD13A, HEG1, DRAM1, TMEM14C

Low expression (247):
FATE1, CHST6, RASGEF1B, ENDOU, VNN2, GDF9, FLACC1, R3HDM1, LINC00482, CALHM5, SGCZ, APOC1P1, LINC00862, MUC5AC, LOC100131564, IGKV1D-8, HTR3C, MAPT, OTX2-AS1, EPHX3, RBM20, LINC00597, AGER, MAP1A, FAS-AS1,
EXD3, GNRH1, CPSF3, DNAAF11, ELFN1, NEK11, UBXN4, EBLN2, ODAD1, ISM2, ARHGEF4, MKRN7P, EP300, HABP2, SLAMF8, B3GAT1-DT, ZNF154, PDE6C, ID2, GIGYF1, CECR7, EIF4A2, B3GALT2, TMIGD2, SYCE1L,
LRRC27, LOC100507424, RSRP1, PRSS53, LOC100128993, PDC, MUC5B, MRNIP, FRG1, UBXN10, VSTM4, HPS1, NAT8, AVPR2, FLYWCH1, KCTD19, TYMP, RFX4, DRC2, ASPN, GARIN5A, PKP1, CNN1, FKBP11, ANKRD24,
CAPN12, FSIP1, FRZB, PCDH11X, MYRF, CLTC-IT1, CATSPERE, ORC4, OR7C1, NCKAP1L, PRKX, AOAH, RGMA, TPRXL, FAM151A, FOXA2, MUTYH, CRNDE, FAM215A, PLCXD2, TIE1, CCL7, ADAM33, VTN, NOL10,
DNM1P46, PHYKPL, PKDCC, LDHD, ZNF767P, PMFBP1, TBL1X, ELAPOR1, INMT, MDS2, SFI1, CCNB3, CASP5, LRIG1, SIGLEC5, TPM2, TGM3, LOC284661, NR6A1, LINC00309, XYLT1, GFRA2, LOC100506125, XRCC2, MIER2,
CPA6, SEC31B, ERVFRD-1, IL3RA, SRCIN1, ADAMTS14, SLC5A11, RBP2, PRKAB2, GLYAT, LZTS1, CCNL2, WDR90, CNNM1, MIAT, BTNL8, CFAP58, ANKRD65, NUDT10, BCL6B, GSTA4, PIKFYVE, SLC26A10P, AHI1-DT, RAPGEF3,
H4C7, ADAM29, SPATA25, RBBP8NL, YJU2B, ADHFE1, MTNR1A, TTC9B, ITGA2B, TMEM91, GNGT2, WNT9B, CCNT2, HEXIM2, KCNK3, PTGER1, CABS1, SUGP2, LOC100130700, GRB10, MAT1A, DPPA5, MROH8, AMELX, PPARGC1B,
LINC00342, OR8G1, CFAP97D1, LDB3, SACK1C, BEND4, FAM187B, MORC2, ATG16L2, SND1-IT1, PDE6A, MNMIP1, POU4F3, GARIN6, LOC285847, RGS5, B3GALT5, SCUBE2, TEKT5, VMO1, IDI2, LOC93622, MYL2, PYY, CTSK,
CHRNA6, TSHZ2, CENATAC, CHD9, NPVF, BIRC6, ANKRD23, LOC100129917, LMTK1, CD22, GAB4, RB1, HIPK4, LOC729164, YJEFN3, FOXF1, B4GALNT3, AHSG, TRAV30, GUCA2B, STK31, NR4A3, CALCR, SPRY3, KAZALD1,
WNT8B, ZRANB3, MTHFSD, DIXDC1, LOC401320, DYDC2, HHIP, LOC100289230, ACSS1, FOXR1, MPPE1, RIPOR2, AGPAT4, COLEC11, DLGAP3, AMY2B, PDE6B, CGREF1, GPM6B, ACE, CAMKK1, GUCA1B

Set: 647V
